lagging strand elongation
Bos taurus, Gene Ontology annotations

The process in which an existing DNA strand is extended in a net 3' to 5' direction by activities including the addition of nucleotides to the 3' end of the strand, complementary to an existing template, as part of DNA replication. Lagging strand DNA elongation proceeds by discontinuous synthesis of short stretches of DNA, known as Okazaki fragments, from RNA primers; these fragments are then joined by DNA ligase. Although each segment of nascent DNA is synthesized in the 5' to 3' direction, the overall direction of lagging strand synthesis is 3' to 5', mirroring the progress of the replication fork.

Identifier: GO:0006273
Parent terms: is a DNA strand elongation involved in DNA replication
Child terms with annotated genes: DNA replication, Okazaki fragment processing (2)
Aspect: biological process
Evidence codes: IBA biological aspect of ancestor

Genes annotated directly (1):
- LIG1 (DNA ligase 1): involved in, IBA

Further genes annotated to more specific terms (1):
- DNA2 (DNA replication helicase/nuclease 2)
